ZNF607 (zinc finger protein 607)
Homo sapiens, ChEA3 tissue library, endocrine glands

Content: genes co-expressed with the factor in samples of this tissue

Co-expressed genes (300):
CSDE1, RERE, PRRG2, CHD4, PHOSPHO2, HNRNPUL2-BSCL2, ZNF250, PTPRA, CASC3, IPO8, CMTR1, ARPC4-TTLL3, IFT54, CCDC47, MBD2, AP3B1, DHX40, TDRD7, ZMYND11, CNTN4, RAP1A, FBXL5, DLG3, LIMCH1, GOLGA5,
PPFIBP2, ODAM, CTD-2027I19.2, SELENOV, CBLC, ZDHHC1, DDX23, TMEM59, DDRGK1, CAST, GLS2, CANX, CLEC5A, SLC25A12, RBM11, CCDC9, FIP1L1, MORN1, CFAP61, THRAP3, RRM2B, MIOS, C11orf52, SPEF1, SORT1,
ZMYND15, MAP7, RIBC1, SETD3, USP40, RP11-578F21.6, ZNF30, CCAR2, MIR1199, CRHR2, STS, CUX1, TECPR2, KAT8, SLC44A1, P2RY2, SEL1L2, BIVM-ERCC5, THSD7B, ABLIM2, RETREG1, PARN, GLRA4, GRIK5, SF3B2,
NFX1, SPMIP6, DROSHA, ILDR1, SPATA9, ARHGEF16, CRYZ, STAG2, N4BP3, MARK1, HOOK1, PKIA, KLHDC9, ING4, SLC6A12, MACO1, CALCOCO1, TBX22, USP28, CYP3A7-CYP3A51P, ART5, SMARCC1, HFM1, CNTN3, SLC35D2,
GOLGA2, RP5-874C20.8, PRCC, MYL2, ZNF229, PROC, ZBTB14, SH2D4B, ENPP5, SLN, TBC1D1, SLC29A2, MYO5B, ELAPOR2, ZC3H13, TRDN, ZKSCAN8P1, CIRBP, MYRIP, TNNT3, AC002310.11, CPQ, RP11-296A16.1, DBX2, TNNT1,
TNNI1, ALDH3A1, FUBP3, EXOC2, RP3-369A17.6, HS3ST6, CTD-2026G22.1, GALNT11, MMP27, DSCAML1, POLI, MYO18A, PPP1R3F, SBK3, ATP9A, TM9SF3, KRABD1, PPFIBP1, ESRP2, GOLGA8K, CTC-260E6.2, KAT2B, HERC3, AURKC, SLC7A8,
MBTPS1, AMPD1, EVC2, CAND2, DCAF5, THPO, MYF6, SMARCA2, CFAP46, TRIM63, MARF1, NINL, EBF3, WDTC1, POU2F3, PNPO, ZFP2, TNNI2, GSTM1, CYP7B1, PDE1A, WDR38, MAP9, MAT2B, ACTN2,
LRRC45, MITF, CATSPER3, RSPH1, PSD4, STX19, UBE2K, TMEM151A, CBX7, TSKS, CACNG6, YBX3, XPNPEP2, CTTNBP2, GRIP1, ZFP91-CNTF, HNRNPDL, ARHGAP44, MSH3, TTC13, ERC2, MARK2, RASGEF1C, DDX24, LMTK3,
ITPK1, CEP70, RP11-443P15.2, INTS10, INMT-MINDY4, INO80B, NRG3, ASGR2, LARP4P, ENPP4, CRACDL, PARD6A, CAVIN4, RASL10A, TENT2, PMF1-BGLAP, KEAP1, CMTM4, WWC1, OTUD4, MYH14, OPN4, C1orf87, MBIP, JAKMIP1,
PIGO, EFCAB14, PFKM, SLC5A11, PLEKHG6, BAG3, GDF10, SMARCA4, CFAP43, ATP2C1, ANKDD1B, RP11-169K16.8, PTPN21, KDM1B, CHD3, NSMCE4A, IWS1, COP1, RBAK-RBAKDN, TMEM87B, CLSTN3, SLC2A9, GLI1, ZNF76, DHRS7C,
BBOX1, VIT, IL18RAP, TMEM43, KCNE2, VIP, RCAN2, DTNB, GLG1, MYBPC2, ARHGEF10L, ZXDC, MAP7D1, DCLK2, TAB1, RCBTB1, FAAH2, RPS6KA2, FLNC, PPIL2, SCMH1, KCNQ4, DNAI1, EML1, NPM2,
SMTNL1, PTPRF, CCDC61, KIF1C, NUB1, TECTA, ZNF653, PAM, NAA80, RBAK, MPP7, TMEM87A, SFTPD, DDX60, CDH1, MAST2, TOM1L1, FAM13A, FYCO1, ZNF664, PAIP2B, CES1P1, BCL2L2, WNK2, PPP1R36
